Organism: Homo sapiens
Source: Harmonizome dataset DISEASES Text-mining Gene-Disease Association Evidence Scores
Set type: disease
Association: gene-disease associations from automated text-mining of biomedical literature
Measurement: association by text-mining

Genes (7):
CFB, PTGES, CTRL, CD4, GLA, BSG, LAP3

Gene set: necrotizing ulcerative gingivitis
